Organism: Saccharomyces cerevisiae S288C
Source: Alliance of Genome Resources disease annotations
Evidence codes: IEA electronic annotation

Associated genes (1):
- TRM5 (tRNA (guanine) methyltransferase): implicated via orthology, IEA based on TRMT5 (Hsa)

Disease: combined oxidative phosphorylation deficiency 26
A combined oxidative phosphorylation deficiency that has material basis in homozygous or compound heterozygous mutation in the TRMT5 gene on chromosome 14q23.1.
Identifier: DOID:0111490
Synonyms: COMBINED OXIDATIVE PHOSPHORYLATION DEFECT TYPE 26; COXPD26; peripheral neuropathy with variable spasticity, exercise intolerance, and developmental delay; PNSED; TRMT5-RELATED CONDITION
Parent terms: is a autosomal recessive disease; is a combined oxidative phosphorylation deficiency
